Set: increased length of allograft survival
Species: Mus musculus (genes given as human orthologs)
Database: Harmonizome dataset MPO Gene-Phenotype Associations
Description: compared to controls, a greater length of time that transplanted tissue, in which the donor and recipient are genetically similar (same species) but not genetically identical, retains function and/or remains alive (Mammalian Phenotype Ontology, MP_0004751)
Link: http://www.informatics.jax.org/searches/Phat.cgi?id=MP:0004751
Set type: phenotype
Association: gene-phenotype associations from phenotyping studies of knockout mice
Measurement: association by various assays depending on phenotype

Genes (20):
- BTLA (B and T lymphocyte associated)
- FLT3LG (fms related receptor tyrosine kinase 3 ligand)
- MAP3K14 (mitogen-activated protein kinase kinase kinase 14)
- CCR1 (C-C motif chemokine receptor 1)
- FOXN1 (forkhead box N1)
- SUCNR1 (succinate receptor 1)
- PRKDC (protein kinase, DNA-activated, catalytic subunit)
- CXCR3 (C-X-C motif chemokine receptor 3)
- IL2 (interleukin 2)
- IL13 (interleukin 13)
- TNFRSF13C (TNF receptor superfamily member 13C)
- CACNB4 (calcium voltage-gated channel auxiliary subunit beta 4)
- SASH3 (SAM and SH3 domain containing 3)
- TNFSF14 (TNF superfamily member 14)
- CCR5 (C-C motif chemokine receptor 5)
- FGL2 (fibrinogen like 2)
- NOS2 (nitric oxide synthase 2)
- CCR4 (C-C motif chemokine receptor 4)
- TNFSF13B (TNF superfamily member 13b)
- CCL17 (C-C motif chemokine ligand 17)
